# cold-induced sweating syndrome 3

Organism: Homo sapiens
Source: Rat Genome Database disease ontology annotations
Evidence codes: IAGP association of genotype and phenotype

A cold-induced sweating syndrome that has material basis in homozygous mutation in the KLHL7 gene on chromosome 7p15.

Genes annotated directly (1):
- KLHL7 (kelch like family member 7): IAGP from ClinVar; IAGP from OMIM; IAGP from ClinVar PMID:18414213; 5 more

Identifier: DOID:0080331
Synonyms: CISS3; Crisponi/cold-induced sweating syndrome 3; PERCHING; PERCHING syndrome
Parent terms: is a cold-induced sweating syndrome
